# spast

Organism: Homo sapiens
Source: Harmonizome dataset GeneRIF Biological Term Annotations
Set type: biological term
Association: gene-biological term associations from literature-supported statements describing functions of genes
Measurement: association by literature curation

spastin. This gene encodes a member of the AAA (ATPases associated with a variety of cellular activities) protein family. Members of this protein family share an ATPase domain and have roles in diverse cellular processes including membrane trafficking, intracellular motility, organelle biogenesis, protein folding, and proteolysis. The encoded ATPase may be involved in the assembly or function of nuclear protein complexes. Two transcript variants encoding distinct isoforms have been identified for this gene. Other alternative splice variants have been described but their full length sequences have not been determined. Mutations associated with this gene cause the most frequent form of autosomal dominant spastic paraplegia 4. [provided by RefSeq, Jul 2008] (NCBI Entrez Gene Database, 6683)

Genes (3):
ATL1, SPAST, DPY30
